Phenotype: locus ceruleus development
Species: Danio rerio
Database: ZFIN single-gene phenotypes, by affected structure or process
Description: The process whose specific outcome is the progression of the locus ceruleus over time, from its formation to the mature structure. The locus ceruleus is a dense cluster of neurons within the dorsorostral pons. This nucleus is the major location of neurons that release norepinephrine throughout the brain, and is responsible for physiological responses to stress and panic.
Identifier: GO:0021703
Synonyms: locus caeruleus development; locus coeruleus development
Parent terms: is a neural nucleus development; part of pons development
Aspect: biological process

Genes whose perturbation gives this phenotype (6):
- bmp2b (bone morphogenetic protein 2b): (disrupted) bmp2b<ta72a/ta72a> ZDB-PUB-991129-3
- bmp7a (bone morphogenetic protein 7a): (disrupted) bmp7a<ty68a/ty68a> ZDB-PUB-991129-3
- fgf8a (fibroblast growth factor 8a): (disrupted) fgf8a<ti282a/ti282a> ZDB-PUB-991129-3
- pax2a (paired box 2a): (disrupted) pax2a<tu29a/tu29a> ZDB-PUB-991129-3
- phox2a (paired like homeobox 2A): (disrupted) phox2a<m812/m812> ZDB-PUB-991129-3; (disrupted) phox2a<m811/m811> ZDB-PUB-991129-3
- smad5 (SMAD family member 5): (process quality) smad5<dtc24/dtc24> ZDB-PUB-991129-3
